Organism: Candida albicans SC5314
Source: Gene Ontology annotations
Aspect: molecular function
Evidence codes: IBA biological aspect of ancestor; IDA direct assay; IGI genetic interaction; ISS sequence or structural similarity

Genes annotated directly (20):
- HGT14 (Hgt14p): enables, ISS PMID:12187386
- HGT16 (Hgt16p): enables, ISS PMID:12187386
- HGT18 (Hgt18p): enables, ISS PMID:12187386
- HGT2 (Hgt2p): enables, ISS PMID:12187386
- HGT20 (Hgt20p): enables, ISS PMID:12187386
- HGT4 (glucose sensor): enables, ISS PMID:12187386
- HGT6 (hexose transporter): enables, ISS PMID:12187386
- HGT8 (Hgt8p): enables, ISS PMID:12187386
- HGT19 (Hgt19p): enables, ISS PMID:12187386
- HGT5 (Hgt5p): enables, ISS PMID:12187386
- HGT12 (Hgt12p): enables, IDA PMID:17573928; ISS PMID:12187386
- CAALFM_C112930CA (uncharacterized protein): enables, IBA
- HGT9 (Hgt9p): enables, ISS PMID:12187386
- ITR1 (myo-inositol transporter): enables, ISS PMID:12187386
- HGT17 (Hgt17p): enables, ISS PMID:12187386
- HGT3 (Hgt3p): enables, ISS PMID:12187386
- HGT7 (Hgt7p): enables, ISS PMID:12187386
- HGT1 (Hgt1p): enables, IGI with SGD:S000001134, SGD:S000002753, SGD:S000004613, SGD:S000001138 PMID:10612724; ISS PMID:10612724; ISS PMID:12187386
- HGT13 (Hgt13p): enables, ISS PMID:12187386
- HGT10 (glucose-inactivated glycerol proton symporter): enables, ISS PMID:12187386

GO term: D-glucose transmembrane transporter activity
Enables the transfer of the D-enantiomer of the hexose monosaccharide glucose from one side of a membrane to the other.
Identifier: GO:0055056
Parent terms: is a hexose transmembrane transporter activity
